microRNA set: receptor transactivation
Species: Homo sapiens
Database: miEAA, miRPathDB GO Biological process mature

microRNAs (4):
- hsa-miR-181a-5p
- hsa-miR-181b-5p
- hsa-miR-181c-5p
- hsa-miR-214-3p
